# nutrition disease

Organism: Drosophila melanogaster
Source: Alliance of Genome Resources disease annotations
Further genes annotated only to more specific terms: 488
Evidence codes: IEA electronic annotation

An acquired metabolic disease that is characterized by an insufficient intake of food or of certain nutrients, by an inability of the body to absorb and use nutrients, or by overconsumption of certain foods.

Associated genes (7):
- CG3961 (uncharacterized protein): marker via orthology, IEA based on Acsl1 (Rno)
- hbs (hibris): marker via orthology, IEA based on Nphs1 (Rno)
- sns (sticks and stones): marker via orthology, IEA based on Nphs1 (Rno)
- Ugt302K1 (UDP-glycosyltransferase family 302 member K1): marker via orthology, IEA based on Ugt1a1 (Rno)
- Ugt49B1 (UDP-glycosyltransferase family 49 member B1): marker via orthology, IEA based on Ugt1a1 (Rno)
- Ugt49B2 (UDP-glycosyltransferase family 49 member B2): marker via orthology, IEA based on Ugt1a1 (Rno)
- zfh1 (Zn finger homeodomain 1): marker via orthology, IEA based on Zeb2 (Rno)

Identifier: DOID:374
Synonyms: Nutritional Disorder; nutritional disorders; Nutrition Disorder; nutrition disorders
Parent terms: is a acquired metabolic disease; is a Nutritional and Metabolic Diseases
Child terms with annotated genes: overnutrition (365); Infant Nutrition Disorders (1); Malnutrition (152)
